TP63 (tumor protein p63)
Homo sapiens, ChEA3, Enrichr query co-occurrence library

Content: the 300 genes that most often appear with the factor in gene lists submitted for enrichment analysis

Co-occurring genes (298):
EGFR, MYC, EGR1, ESR1, FOS, AURKB, LAMB3, TP53, RUNX1, KLF4, PTP4A3, NCOA3, CXCL10, KLF5, COL17A1, DST, JUN, THBS1, KRT5, TRIM29, SMAD3, ETS1, KRT17, GATA3, CAV1,
DDR2, FN1, TGFBR2, CDKN1A, BHLHE40, KRT14, LAMC2, TINAGL1, DSC2, LRIG1, PPARG, FGFR1, NRG1, SERPINB5, SOX2, PTGS2, NR3C1, TFAP2A, PRDM1, NTRK2, ATF3, MECOM, CD44, KRT15, COL1A1,
ANXA1, FOXO1, BCL6, DLEC1, PIK3R1, TGFB2, IGF1, PXDN, NFIB, CDK6, CLDN1, ETS2, CCND1, ITGB4, MYB, FZR1, SGK1, SERPINE1, S100A2, BRCA1, REXO2, FAT2, MME, CHEK2, MITF,
IL6, FOXP1, SOX9, CEBPD, TCF7L2, CCN1, NFIA, PTPRZ1, IL1B, STAT3, HIF1A, VEGFA, TNFAIP3, IGF1R, EPAS1, SNAI2, COL5A1, CXXC1, SDC1, ZBTB16, TENM2, MET, LEF1, STAT1, VSNL1,
DSG3, PBX1, ITGB6, TNC, GJA1, FGFR3, RUNX2, FANCA, CLCA2, DSP, DUSP6, TGFBR3, BCL11A, LAMA4, KIT, IRF1, MYLK, AHNAK, RGS2, CDKN2A, ITGA6, E2F1, CD36, DCN, EFEMP1,
NAV2, ACTA2, HOOK1, CCND2, DMD, AKR1B1, EBF1, FGFBP1, DDIT4, MMP9, TGFBI, PRNP, FOXO3, DUSP12, ERBB4, SOCS3, SLC7A11, COL3A1, INPP4B, IRF6, JAG1, FOXA1, INHBA, MLF2, CXCL8,
IGFBP3, JUNB, CXCL12, EGR2, TIAM1, PPARGC1A, HOOK2, RORA, EHF, FGFR2, ETV1, FBXO32, VDR, CSTA, HHAT, THRB, KCNMA1, PTHLH, ROBO1, DKK1, SERPINB8, ITGB8, PLPPR3, TIMP3, TNS4,
AQP3, KLF6, POSTN, BCL2, CPA4, CSTB, TOP2A, MEF2C, EPHA4, PITX1, VIM, PDE4D, TFAP2C, FBN2, PCDH7, EMP1, POLR1G, LGALS12, FST, CCN2, S100A11P1, CXCL14, ITGA2, CNTN1, MAF,
SLC2A1, SLPI, SFRP1, PLAU, ABCA1, DPYSL2, GJB2, TP73, CYP1B1, ID4, IRS2, HDAC9, CEBPB, VAV3, ARID5B, VCAN, CXCR4, SPOCK1, ABCB1, PRKCSH, TNFSF10, FRMD6, NDRG1, IRS1, ZEB2,
FOSL1, COL7A1, WT1, FBN1, SEMA3C, ERBB3, GHR, LIFR, S100A8, HSPB1, ALDH1A3, MMP2, COL5A2, CDH15, EGR3, TFCP2L1, CCL5, FOXC1, EPHA2, PKP1, MEIS2, MKI67, PCDHB16, CTNNB1, P3H2,
TBX3, TFPI, IL7R, BTG2, SOCS2, RBMS3, PTEN, VSIG2, BACH2, ADM, MATN2, IL1A, PERP, SPARC, EDN1, GDF15, CFH, TPM1, CDK1, BIRC5, FLRT2, ZBTB20, EEF1A2, DUSP5, FHL2,
IL1RN, NR2F2, HMGA2, ADRB2, S100A9, ZFP36, HPGD, ITGB1, ZFHX3, RRM2, CLU, ELF3, ID1, PSMA7, GPR87, TXNIP, CEBPA, CADM1, DUSP10, FOSL2, CCL2, GATD3, CA12
